# Small Intestine-mast Cell

Organism: Homo sapiens
Source: Enrichr library Tabula Sapiens
Set type: marker genes of a cell type
Resource: https://tabula-sapiens-portal.ds.czbiohub.org/

Genes (100):
ANXA1, AREG, B2M, EEF1A1, EIF1, FAU, FTH1, FTL, H3-3B, HLA-A, HSP90AA1, HSP90AB1, IL33R, JUND, LMNA, MT-ATP6, MT-CO1, MT-CO2, MT-CO3, MT-CYB, MT-ND1, MT-ND2, MT-ND3, MT-ND4, MT-ND5,
NACA, NFKBIA, PTMA, RACK1, RGS1, RGS2, RPL10A, RPL11, RPL12, RPL13A, RPL14, RPL15, RPL18, RPL18A, RPL19, RPL21, RPL23A, RPL26, RPL27A, RPL28, RPL29, RPL3, RPL30, RPL32, RPL34,
RPL35, RPL35A, RPL36, RPL37, RPL37A, RPL38, RPL39, RPL41, RPL5, RPL6, RPL7, RPL7A, RPL8, RPL9, RPLP1, RPLP2, RPS11, RPS13, RPS14, RPS15, RPS15A, RPS16, RPS18, RPS19, RPS2,
RPS20, RPS21, RPS23, RPS24, RPS25, RPS27, RPS27A, RPS28, RPS29, RPS3, RPS3A, RPS4X, RPS5, RPS6, RPS7, RPS8, RPSA, SRGN, TMSB4X, TNFAIP3, TPSAB1, TPT1, TSC22D3, UBA52, VIM
